# circadian sleep/wake cycle, non-REM sleep (GO:0042748)

Organism: Mus musculus
Source: miEAA, GO Annotations indirect mature

microRNAs (2):
mmu-miR-1199-5p, mmu-miR-1903
